Gene set: borderline glaucoma
Species: Homo sapiens
Database: Harmonizome dataset DISEASES Text-mining Gene-Disease Association Evidence Scores
Set type: disease
Association: gene-disease associations from automated text-mining of biomedical literature
Measurement: association by text-mining

Genes (175):
MYOC, PTGFR, POU4F1, ZNF343, OPN4, GPR158, NARF, PEX19, OPTN, CA2, SOX30, GATAD1, RABGAP1, MARK1, LMX1B, NR3C1, SRSF3, AADAT, POU4F2, PER2, KYAT1, PDIA5, NLRP4, AIF1, LINGO1,
GAS1, PSD3, LIMK2, RTN4, RPIA, GHSR, BDNF, WDR36, MS4A3, CYP1B1, TSPO, SRSF9, PGF, NGB, ATP10A, NGF, FKBP5, DTNA, CA6, POU4F3, HSD11B1, CNTF, FOXC1, GFAP, RGCC,
PRELP, SEMA6A, PTGER2, SRSF5, AQP4, TGFB2, TNFRSF19, SLCO2A1, CNOT2, BCL2L11, USE1, GIN1, PER1, SYCN, FKBP4, AKR7A3, CA5A, CRYAA, KCNMA1, CDH4, BIRC6, ADORA1, PRSS21, EYS, KLHL2,
SENP1, OLFM4, OPCML, SAG, ANGPTL7, ADORA2B, ADCY10, FBXW2, C1QB, CD200R1, CASP3, BSN, NTM, GRIA3, SPRED1, TDP1, SMTNL1, ADRB1, SOAT1, ADCY8, HINT1, SERPINF1, SLC17A6, SLC50A1, NKX6-2,
CA14, SCNN1B, EPHB3, TAF8, TMTC1, SCAI, OMG, CDH5, CA13, MRAP, HSD11B2, GRIA4, CAST, ITGAM, CRYBB2, AP2M1, JUN, FN1, EHF, GNAS, VEGFA, SYP, TRIM37, BTNL2, GHRL,
CYCS, ASNS, PYCR1, SPSB1, ERG, FZD1, DHDH, PBK, RLBP1, SCNN1A, FOS, PTGER4, HPN, ROCK2, KCNJ10, HSD17B1, CD80, LARGE1, EPHB2, SCNN1G, NAA50, FES, GRIA2, ARSB, GSTM3,
CA12, CA7, CA5B, CA1, OCLN, OCA2, NGFR, OR10K1, MARK3, RPTOR, SNCG, CRYGS, CD200, RCVRN, WARS1, ROCK1P1, GDF5, IGLV2-14, HSPA5, CASP8, AKT1, RTN4R, CYP11B1, SLC6A1, CALCR
